# hsa-miR-1256

Organism: Homo sapiens
Source: Harmonizome dataset TargetScan Predicted Conserved microRNA Targets
Set type: microRNA
Association: target gene-microRNA associations predicted using conserved miRNA seed sequences
Measurement: association by computational motif search

microRNA 1256. microRNAs (miRNAs) are short (20-24 nt) non-coding RNAs that are involved in post-transcriptional regulation of gene expression in multicellular organisms by affecting both the stability and translation of mRNAs. miRNAs are transcribed by RNA polymerase II as part of capped and polyadenylated primary transcripts (pri-miRNAs) that can be either protein-coding or non-coding. The primary transcript is cleaved by the Drosha ribonuclease III enzyme to produce an approximately 70-nt stem-loop precursor miRNA (pre-miRNA), which is further cleaved by the cytoplasmic Dicer ribonuclease to generate the mature miRNA and antisense miRNA star (miRNA*) products. The mature miRNA is incorporated into a RNA-induced silencing complex (RISC), which recognizes target mRNAs through imperfect base pairing with the miRNA and most commonly results in translational inhibition or destabilization of the target mRNA. The RefSeq represents the predicted microRNA stem-loop. [provided by RefSeq, Sep 2009] (NCBI Entrez Gene Database, 100302155)

Genes (269):
SCN1A, SLC35A2, MAPRE1, SPON1, CYP3A43, SLC25A26, BMPR1B, PDZRN4, DEDD, SLC23A3, FADS1, NR3C1, LIN7C, AKIRIN2, RAC1, CNEP1R1, IGF2BP2, PCDH10, CSMD1, HADHB, BCORL1, RPS29, NEU3, FLRT2, KRT75,
H3-3A, EIF1, FAM133A, SDHC, SIPA1L2, FUT8, CD28, KIAA1549L, BMI1, RER1, CORO1C, COMMD3-BMI1, CYBB, LUZP2, CNNM1, EXPH5, LMOD1, RAP1B, EYA4, ZFP90, FRMD3, PXN, RAP2C, CNR1, BEND4,
ANKS4B, MARCHF9, MBD2, SNX20, MAPK9, ESRRA, ZC3H12B, KRAS, MKNK2, RALGPS1, YWHAE, HDAC4, HLCS, WIZ, MAT2A, PRM1, PRUNE2, ACTR1A, BCAT2, LZTS1, WASF2, CEP85L, ERBB3, OTUD4, CCDC170,
PFN2, PRTG, ARID4B, CENPP, RBM15, NTRK2, NEUROG2, SLC33A1, NOTCH1, TBC1D9B, NUP153, FBXO21, SMAD7, SALL1, NAA16, ATP11C, NEXMIF, AMER2, FAM8A1, RGL1, KIAA0408, OCM, OCM2, GOSR1, NRP2,
SFRP4, ATP6V0A2, LYRM2, MPP1, BCHE, MED14, GRB2, RFTN1, MRTFB, PTPRE, ATRX, FNTA, COG3, GID4, INO80, SENP3, RCAN1, CHD2, HMG20A, VCPIP1, RAB40B, CREBRF, USP5, DGCR2, CNTNAP1,
PCGF2, SYNE2, TTC28, AGFG1, RCAN3, SOX5, PNRC1, C11orf58, SLC24A2, DPP10, GABRE, LPP, RAB11FIP1, SPTSSB, JMY, PCDH9, ACVR2B, MGA, EPS8, KCNK3, ADGRA2, TAF1, C9, DESI1, MYB,
CADPS2, PFKM, PPP3CA, TRPS1, PTPRU, MRPS25, BNC2, RHOQ, FMO2, TMED10, GPAT4, RAG1, UBE2L3, ERMP1, GRIA4, PDIK1L, CDK12, KCNJ14, RAD23B, NLGN2, PRKAR2B, CDX2, RANBP17, PIK3R1, RXRA,
ELMO2, STEAP3, PLPPR5, SNRPD3, FOXO1, GSK3B, GDA, PPP4R3A, PABPC1, MOSPD2, VSTM4, PHAF1, RAB2A, UBQLN2, ARL17A, CACNB2, AARD, ADARB2, DOCK8-AS1, GREM1, AK4, ARPC5, SEMA6A, SMIM15, SETBP1,
CTNND2, NAMPT, MCTP2, CPEB2, CUX1, RALGPS2, FRMPD4, HSPA13, NFIX, VAPA, TTC14, RCC2, GABRB2, TNRC6B, AQP4, METTL8, CREB3L2, PDK3, RPP14, STAC2, VAPB, ATP2B3, BPTF, RTL6, CELF1,
TENM4, DCLRE1B, LCOR, KLHL15, IL17RD, ATG7, SNX30, SEC14L2, CREBZF, ATP2A2, CBX5, ST8SIA3, ATRNL1, PHACTR2, SLC7A2, TAOK1, ANKH, KLF3, FUT9, RTKN2, BACH2, ITPRIPL2, ERBB4, DSTYK, ZNF24,
SNTB2, MAPK1IP1L, FAM124A, NFAT5, TNS1, RIMKLA, TET1, SLF2, SRGAP3, NFIA, ZNF592, FZD4, PTPN14, TANC2, HNRNPA3, SHC3, FLT1, C1orf21, NDST1

Link: http://www.targetscan.org/cgi-bin/targetscan/vert_70/targetscan.cgi?mirg=hsa-miR-1256
